Set: TG(18:4(6Z,9Z,12Z,15Z)/20:1(11Z)/20:4(8Z,11Z,14Z,17Z))
Species: Homo sapiens
Database: Harmonizome dataset HMDB Metabolites of Enzymes
Link: http://www.hmdb.ca/metabolites/HMDB55424
Set type: metabolite
Association: protein-metabolite associations by manual literature curation
Measurement: association by literature curation

Genes (34):
APOA1 APOA4 APOA5 APOB APOC3 APOE CD36 CEL CES1 CETP CPT1A CPT1B CPT2 DGAT1 DGAT2 LIPA LIPC LIPE LIPF LIPG LPL MGLL MOGAT1 MOGAT2 MOGAT3
MTTP P4HB PLB1 PNLIP PNLIPRP1 PNLIPRP2 PNPLA3 PNPLA4 SLC27A1
